Gene list: lhx3
Species: Homo sapiens
Database: Harmonizome dataset GeneRIF Biological Term Annotations
Description: LIM homeobox 3. This gene encodes a member a large protein family which carry the LIM domain, a unique cysteine-rich zinc-binding domain. The encoded protein is a transcription factor that is required for pituitary development and motor neuron specification. Mutations in this gene cause combined pituitary hormone deficiency 3. Alternative splicing results in multiple transcript variants. [provided by RefSeq, Dec 2010] (NCBI Entrez Gene Database, 8022)
Set type: biological term
Association: gene-biological term associations from literature-supported statements describing functions of genes
Measurement: association by literature curation

Genes (4):
- FSHB (follicle stimulating hormone subunit beta)
- ISL1 (ISL LIM homeobox 1)
- LDB1 (LIM domain binding 1)
- LHX3 (LIM homeobox 3)
